# actin cytoskeleton

Organism: Homo sapiens
Source: Harmonizome dataset GO Cellular Component Annotations 2025
Set type: cellular component
Association: gene-cellular component associations from curated gene annotations
Measurement: association by literature curation

The part of the cytoskeleton (the internal framework of a cell) composed of actin and associated proteins. Includes actin cytoskeleton-associated complexes. (Gene Ontology, GO_0015629)

Genes (362):
ABI2, ABL1, ABL2, ABLIM1, ABLIM2, ABLIM3, ABRA, ACACA, ACKR2, ACTA1, ACTA2, ACTBL2, ACTC1, ACTG1, ACTG2, ACTL10, ACTL7B, ACTL8, ACTL9, ACTN1, ACTN2, ACTN3, ACTN4, ACTR2, ACTR3,
ACTRT1, ACTRT2, ACTRT3, ADAM17, ADAM8, ADCY8, AFAP1, AHNAK, AIF1, AIF1L, AKAP13, AMOT, AMOTL2, AMPH, ANG, ANKRD23, ANLN, ANXA1, APBB3, APPL1, ARAP1, ARC, ARHGAP21, ARHGAP32, ARHGAP33,
ARHGAP6, ARPC1A, ARPC1B, ARPC2, ARPC3, ARPC5, ARSJ, ASAP1, ATP12A, AUTS2, AVIL, AXL, BAIAP2, BAIAP2L1, BARX2, BIN1, BIN2, BIN3, BPIFB4, C10orf90, CALD1, CAPN2, CAPZA1, CAPZA2, CAPZB,
CARMIL2, CASK, CATIP, CD274, CD2AP, CDC42EP3, CDC42EP4, CDH2, CENPQ, CFL2, CLDN5, CLIC4, CLIC5, CNN1, CNN2, CNN3, COBL, CORIN, CORO1A, CORO1B, CORO1C, CORO2B, COTL1, CROCC, CSNK1D,
CTTN, CTTNBP2NL, DAPK1, DBN1, DBNL, DDR2, DENND2A, DGKH, DHX9, DIAPH1, DIAPH2, DIAPH3, DLC1, DMD, DMTN, DNAJA3, DRC9, DST, DSTN, DYRK1A, EEF1A1, EFR3B, EPHA3, ERC1, EZR,
FAM107A, FER, FERMT3, FGR, FHDC1, FILIP1, FILIP1L, FLII, FLNA, FLNB, FLOT1, FLOT2, FLT1, FMN2, FOXA3, FSCN1, FSCN2, FSCN3, FYB1, FZR1, GAS2, GAS2L1, GAS2L2, GAS2L3, GBP1,
GFRAL, GJB6, GMFB, GMFG, GRHL3, GSN, GYS2, H1-0, HAP1, HAX1, HCK, HIP1, HIP1R, HNRNPC, IFIT5, IFT38, ILK, INF2, INTS6, IQGAP1, IQGAP2, KALRN, KANSL2, KIF9, KLHL14,
KLHL17, KLHL2, KLHL20, KLHL27, KNTC1, KPTN, LAD1, LANCL2, LASP1, LIMA1, LIMCH1, LIMD2, LLGL1, LLGL2, LMOD1, LMOD2, LOC112694756, LPXN, LSP1, LUZP1, MACF1, MARCKS, MARK2, MICAL1, MICAL2,
MISP, MLPH, MPP4, MPRIP, MSRB1, MTSS1, MTSS2, MYADM, MYH10, MYH9, MYL2, MYLK, MYLK3, MYO15A, MYO19, MYO1A, MYO1B, MYO1D, MYO1E, MYO1F, MYO1G, MYO1H, MYO5A, MYO5B, MYO5C,
MYO6, MYO7A, MYO7B, MYO9A, MYO9B, MYOT, MYOZ1, MYOZ2, MYOZ3, MYRIP, MYZAP, NCAPG, NCOA5, NDC1, NEB, NEURL1B, NEXN, NHERF1, NPFFR2, NPM3, NTN1, NUP85, ONECUT2, OPHN1, PALLD,
PARVA, PARVB, PARVG, PAWR, PCDHA4, PDLIM4, PDLIM5, PDLIM7, PDXP, PEAK1, PEAK3, PHLDB2, PKD2L1, PKN1, PLEC, PLEKHH2, PLS1, PLS3, POF1B, POTEE, POTEF, POTEI, POTEJ, PPP1R12A, PPP1R9A,
PPP1R9B, PPP2R3C, RAB8A, RAC2, RAPGEF3, RARA, RCSD1, RDX, RGS22, RHOQ, RIGI, RNASE1, RND1, SAMD14, SCIN, SCNN1D, SEPTIN2, SEPTIN9, SH3PXD2A, SH3PXD2B, SHLD2, SHROOM1, SHROOM2, SHROOM3, SHROOM4,
SIPA1L1, SLC25A23, SLC2A1, SMTN, SNCA, SORBS2, SPATA13, SPECC1L, SPPL2B, SPRY2, SPTA1, SPTAN1, SPTB, SPTBN1, SPTBN2, SPTBN4, SPTBN5, SRCIN1, STK38L, STOML2, SVIL, SWAP70, SYNPO, SYNPO2, SYNPO2L,
TAF5, TAGLN2, TAGLN3, TAOK2, TAX1BP3, TEK, TLN2, TM4SF19, TMEM63B, TMOD1, TOPBP1, TOX4, TPM1, TPM2, TPM3, TPM4, TRIOBP, TRMT10A, TRPV4, TSC1, TTC17, TWF1, TWF2, USH1G, VASP,
VCAM1, VIL1, VILL, VPS72, WAS, WASF1, WASF2, WASL, WDR1, WIPF1, ZNF74, ZYX

Link: http://amigo.geneontology.org/amigo/term/GO:0015629
